Organism: Homo sapiens
Source: miEAA, GO Annotations indirect mature

microRNAs (1):
hsa-miR-92a-3p

microRNA set: regulation of transmission of nerve impulse (GO:0051969)
